Gene list: Acrolein
Species: Homo sapiens
Database: Harmonizome dataset CTD Gene-Chemical Interactions
Description: An enal that is prop-2-ene with an oxo group at position 1. (Chemical Entities of Biological Interest Ontology, CHEBI_15368)
Link: http://ctdbase.org/detail.go?type=chem&acc=D000171
Set type: chemical
Association: gene-chemical associations by manual literature curation
Measurement: association by literature curation

Genes (140):
- ACTC1 (actin alpha cardiac muscle 1)
- ADAM10 (ADAM metallopeptidase domain 10)
- ADAM17 (ADAM metallopeptidase domain 17)
- AGER (advanced glycosylation end-product specific receptor)
- AIFM1 (apoptosis inducing factor mitochondria associated 1)
- AKR1A1 (aldo-keto reductase family 1 member A1)
- AKR1B1 (aldo-keto reductase family 1 member B)
- AKR1B10 (aldo-keto reductase family 1 member B10)
- AKR7A3 (aldo-keto reductase family 7 member A3)
- AKT1 (AKT serine/threonine kinase 1)
- ALB (albumin)
- ALDH1A1 (aldehyde dehydrogenase 1 family member A1)
- ALDH2 (aldehyde dehydrogenase 2 family member)
- ALDH3A1 (aldehyde dehydrogenase 3 family member A1)
- ALDH3A2 (aldehyde dehydrogenase 3 family member A2)
- ALOX5 (arachidonate 5-lipoxygenase)
- APOA1 (apolipoprotein A1)
- APOE (apolipoprotein E)
- APP (amyloid beta precursor protein)
- ATF2 (activating transcription factor 2)
- ATF3 (activating transcription factor 3)
- ATF4 (activating transcription factor 4)
- ATP1A3 (ATPase Na+/K+ transporting subunit alpha 3)
- ATP5F1A (ATP synthase F1 subunit alpha)
- ATP5F1B (ATP synthase F1 subunit beta)
- BACE1 (beta-secretase 1)
- BAD (BCL2 associated agonist of cell death)
- BAX (BCL2 associated X, apoptosis regulator)
- BIRC2 (baculoviral IAP repeat containing 2)
- BIRC3 (baculoviral IAP repeat containing 3)
- CALCA (calcitonin related polypeptide alpha)
- CASP3 (caspase 3)
- CASP6 (caspase 6)
- CASP7 (caspase 7)
- CASP8 (caspase 8)
- CASP9 (caspase 9)
- CD8A (CD8 subunit alpha)
- CDC34 (cell division cycle 34, ubiquitin conjugating enzyme)
- CDKN1B (cyclin dependent kinase inhibitor 1B)
- CKMT2 (creatine kinase, mitochondrial 2)
- CP (ceruloplasmin)
- CREB1 (cAMP responsive element binding protein 1)
- CREBBP (CREB binding lysine acetyltransferase)
- CS (citrate synthase)
- CSF2 (colony stimulating factor 2)
- CTNNB1 (catenin beta 1)
- CXCL8 (C-X-C motif chemokine ligand 8)
- CYCS (cytochrome c, somatic)
- DDIT3 (DNA damage inducible transcript 3)
- DES (desmin)
- EDN1 (endothelin 1)
- EGFR (epidermal growth factor receptor)
- EGR1 (early growth response 1)
- EIF2A (eukaryotic translation initiation factor 2A)
- EIF2AK3 (eukaryotic translation initiation factor 2 alpha kinase 3)
- EIF2S1 (eukaryotic translation initiation factor 2 subunit alpha)
- FAS (Fas cell surface death receptor)
- FOXO1 (forkhead box O1)
- GADD45B (growth arrest and DNA damage inducible beta)
- GAPDH (glyceraldehyde-3-phosphate dehydrogenase)
- GCLC (glutamate-cysteine ligase catalytic subunit)
- GNB1 (G protein subunit beta 1)
- GPT (glutamic--pyruvic transaminase)
- GSR (glutathione-disulfide reductase)
- GSTA4 (glutathione S-transferase alpha 4)
- GSTA5 (glutathione S-transferase alpha 5)
- GSTP1 (glutathione S-transferase pi 1)
- HERPUD1 (homocysteine inducible ER protein with ubiquitin like domain 1)
- HMOX1 (heme oxygenase 1)
- HSPA5 (heat shock protein family A (Hsp70) member 5)
- IFNG (interferon gamma)
- IKBKB (inhibitor of nuclear factor kappa B kinase subunit beta)
- IL10 (interleukin 10)
- IL1B (interleukin 1 beta)
- IL2 (interleukin 2)
- IL6 (interleukin 6)
- INS (insulin)
- ITGB3 (integrin subunit beta 3)
- JUN (Jun proto-oncogene, AP-1 transcription factor subunit)
- KCNA5 (potassium voltage-gated channel subfamily A member 5)
- KEAP1 (kelch like ECH associated protein 1)
- KRAS (KRas proto-oncogene, GTPase)
- KRT18 (keratin 18)
- KRT7 (keratin 7)
- KRT8 (keratin 8)
- LAMP1 (lysosome associated membrane protein 1)
- LIPC (lipase C, hepatic type)
- MAPK1 (mitogen-activated protein kinase 1)
- MAPK14 (mitogen-activated protein kinase 14)
- MAPK3 (mitogen-activated protein kinase 3)
- MAPK8 (mitogen-activated protein kinase 8)
- MAPT (microtubule associated protein tau)
- MDH2 (malate dehydrogenase 2)
- MGMT (O-6-methylguanine-DNA methyltransferase)
- MMP1 (matrix metallopeptidase 1)
- MMP14 (matrix metallopeptidase 14)
- MMP2 (matrix metallopeptidase 2)
- MMP9 (matrix metallopeptidase 9)
- MUC5AC (mucin 5AC, oligomeric mucus/gel-forming)
- MYL3 (myosin light chain 3)
- NCF1 (neutrophil cytosolic factor 1)
- NCF2 (neutrophil cytosolic factor 2)
- NFE2L1 (NFE2 like bZIP transcription factor 1)
- NFE2L2 (NFE2 like bZIP transcription factor 2)
- NFKB1 (nuclear factor kappa B subunit 1)
- NFKBIA (NFKB inhibitor alpha)
- NOS2 (nitric oxide synthase 2)
- NQO1 (NAD(P)H quinone dehydrogenase 1)
- NR4A1 (nuclear receptor subfamily 4 group A member 1)
- OGDH (oxoglutarate dehydrogenase)
- OGG1 (8-oxoguanine DNA glycosylase)
- PARP1 (poly(ADP-ribose) polymerase 1)
- PF4 (platelet factor 4)
- PON1 (paraoxonase 1)
- PON2 (paraoxonase 2)
- PRDX1 (peroxiredoxin 1)
- PRDX3 (peroxiredoxin 3)
- PRKCD (protein kinase C delta)
- PTGIS (prostaglandin I2 synthase)
- PTGR1 (prostaglandin reductase 1)
- PTGS2 (prostaglandin-endoperoxide synthase 2)
- PTPN1 (protein tyrosine phosphatase non-receptor type 1)
- RELA (RELA proto-oncogene, NF-kB subunit)
- RIPK1 (receptor interacting serine/threonine kinase 1)
- RIPK3 (receptor interacting serine/threonine kinase 3)
- RPS6KB1 (ribosomal protein S6 kinase B1)
- SLC25A4 (solute carrier family 25 member 4)
- SNCA (synuclein alpha)
- SOD2 (superoxide dismutase 2)
- TAC1 (tachykinin precursor 1)
- TIMP3 (TIMP metallopeptidase inhibitor 3)
- TNF (tumor necrosis factor)
- TP53 (tumor protein p53)
- TRPA1 (transient receptor potential cation channel subfamily A member 1)
- TUBB4A (tubulin beta 4A class IVa)
- TXN (thioredoxin)
- TXN2 (thioredoxin 2)
- TXNRD1 (thioredoxin reductase 1)
- VEGFA (vascular endothelial growth factor A)
- VIM (vimentin)
